# neutral lipid catabolic process

Organism: Rattus norvegicus
Source: Gene Ontology annotations
Aspect: biological process
Evidence codes: IDA direct assay

The chemical reactions and pathways resulting in the breakdown of neutral lipids, lipids only soluble in solvents of very low polarity.

Genes annotated directly (1):
- Lipc (lipase C, hepatic type): involved in, IDA PMID:1865764

Further genes annotated to more specific terms (32):
- Aadac (arylacetamide deacetylase)
- Abhd12 (abhydrolase domain containing 12, lysophospholipase)
- Abhd12b (abhydrolase domain containing 12B)
- Abhd16a (abhydrolase domain containing 16A, phospholipase)
- Abhd16b (abhydrolase domain containing 16B)
- Abhd2 (abhydrolase domain containing 2, acylglycerol lipase)
- Abhd6 (abhydrolase domain containing 6, acylglycerol lipase)
- Apoa2 (apolipoprotein A2)
- Apoa5 (apolipoprotein A5)
- Apob (apolipoprotein B)
- Apoc3 (apolipoprotein C3)
- Ces1d (carboxylesterase 1D)
- Cps1 (carbamoyl-phosphate synthase 1)
- Dagla (diacylglycerol lipase, alpha)
- Daglb (diacylglycerol lipase, beta)
- Ddhd2 (DDHD domain containing 2)
- Dgkd (diacylglycerol kinase, delta)
- Faah (fatty acid amide hydrolase)
- Fabp4 (fatty acid binding protein 4)
- Gpihbp1 (glycosylphosphatidylinositol anchored high density lipoprotein binding protein 1)
- Lipe (lipase E, hormone sensitive type)
- Lipg (lipase G, endothelial type)
- Lpl (lipoprotein lipase)
- Lypla2 (lysophospholipase 2)
- Mgll (monoglyceride lipase)
- Plb1 (phospholipase B1)
- Pnlip (pancreatic lipase)
- Pnliprp1 (pancreatic lipase-related protein 1)
- Pnliprp2 (pancreatic lipase related protein 2)
- Pnpla1 (patatin like domain 1, omega-hydroxyceramide transacylase)
- Pnpla2 (patatin like domain 2, triacylglycerol lipase)
- Pnpla3 (patatin like domain 3, 1-acylglycerol-3-phosphate O-acyltransferase)

Identifier: GO:0046461
Synonyms: neutral lipid breakdown; neutral lipid catabolism; neutral lipid degradation
Parent terms: is a neutral lipid metabolic process
Child terms with annotated genes: acylglycerol catabolic process (33)
